# intracellular copper ion homeostasis

Organism: Mus musculus
Source: Gene Ontology annotations
Aspect: biological process
Evidence codes: IBA biological aspect of ancestor; IDA direct assay; IEA electronic annotation; IGI genetic interaction; IMP mutant phenotype; ISO sequence orthology; ISS sequence or structural similarity; TAS traceable author statement

A homeostatic process involved in the maintenance of a steady state level of copper ions within a cell.

Genes annotated directly (19):
- Slc31a2 (solute carrier family 31, member 2): acts upstream of or within, IGI with Slc31a1 PMID:24167251; IMP (occurs in brain) PMID:24167251; IMP (occurs in metanephros) PMID:24167251; IMP (occurs in testis) PMID:24167251; 2 more
- Commd1 (COMM domain containing 1): acts upstream of or within, ISO PMID:11809725
- App (amyloid beta precursor protein): acts upstream of or within, IMP (occurs in cerebral cortex) PMID:10526140; IGI with Aplp2 (occurs in fibroblast; occurs in embryo) PMID:15447675; IGI with Aplp2 (occurs in CNS neuron (sensu Vertebrata); occurs in cerebral cortex) PMID:15447675
- Abcb6 (ATP-binding cassette, sub-family B member 6): involved in, ISS; ISO; IEA
- Ccdc22 (coiled-coil domain containing 22): involved in, IEA; ISO
- Commd3 (COMM domain containing 3): acts upstream of or within, IMP PMID:37072858
- Prnd (prion like protein doppel): acts upstream of or within, IDA PMID:12482851
- Atp7a (ATPase, copper transporting, alpha polypeptide): acts upstream of or within, IMP (occurs in fibroblast) PMID:10332039; IMP (occurs in brain) PMID:11311799; IMP (occurs in brain) PMID:16338116; IMP (occurs in astrocyte) PMID:1779648; 53 more | involved in, IMP PMID:25639447; ISS; IBA; IEA; 1 more
- Arf1 (ARF GTPase 1): involved in, IEA; ISO
- Cp (ceruloplasmin): acts upstream of or within, IMP PMID:36261001; IMP (occurs in liver) PMID:36261001 | involved in, ISS; IEA; ISO
- Sco1 (SCO1 cytochrome c oxidase assembly protein): acts upstream of or within, IMP (occurs in liver) PMID:25683716; IDA (occurs in adipocyte) PMID:28647369; IMP (occurs in heart) PMID:28973536; IMP (occurs in liver) PMID:28973536
- Cox19 (cytochrome c oxidase assembly protein 19): involved in, ISS; ISO
- Slc31a1 (solute carrier family 31, member 1): acts upstream of or within, IGI with Slc31a2 PMID:24167251
- Sco2 (SCO2 cytochrome c oxidase assembly protein): involved in, IEA
- Atp7b (ATPase, copper transporting, beta polypeptide): acts upstream of or within, IMP (occurs in liver) PMID:10441329; IMP (occurs in mammary gland) PMID:10441329; IMP (occurs in placenta) PMID:10441329; IMP (occurs in liver) PMID:11085952; 16 more | involved in, IBA; IEA
- Ankrd9 (ankyrin repeat domain 9): involved in, ISS; ISO
- Prnp (prion protein): acts upstream of or within, TAS PMID:11756421
- Aplp2 (amyloid beta precursor-like protein 2): acts upstream of or within, IMP (occurs in cerebral cortex) PMID:10526140
- Atox1 (antioxidant 1 copper chaperone): acts upstream of or within, IMP PMID:11391006

Identifier: GO:0006878
Synonyms: cellular copper ion homeostasis
Parent terms: is a intracellular monoatomic cation homeostasis; is a copper ion homeostasis
